# positive regulation of mitotic centrosome separation

Organism: Mus musculus
Source: Gene Ontology annotations
Aspect: biological process
Evidence codes: IBA biological aspect of ancestor; IDA direct assay; IEA electronic annotation; ISO sequence orthology

Any process that activates or increases the frequency, rate or extent of centrosome separation.

Genes annotated directly (3):
- Ranbp1 (RAN binding protein 1): acts upstream of or within, IDA PMID:12840069
- Ubxn2b (UBX domain protein 2B): involved in, IBA; IEA; ISO
- Nsfl1c (NSFL1 (p97) cofactor (p47)): involved in, IBA; ISO

Identifier: GO:0046604
Synonyms: up regulation of mitotic centrosome separation; up-regulation of mitotic centrosome separation; upregulation of mitotic centrosome separation
Parent terms: is a regulation of mitotic centrosome separation; is a positive regulation of cell cycle process
Regulates: positively regulates mitotic centrosome separation
